ZNF512B (zinc finger protein 512B)
Homo sapiens, ChEA3 tissue library, brain

Content: genes co-expressed with the factor in samples of this tissue

Co-expressed genes (300):
PRRC2A, TSSK5P, SBF1, GNB1, INTS1, SREBF2, RAI1, PRKCSH, PRR12, MAZ, TMEM132A, TMEM259, TTYH3, STRN4, SCAF1, TAOK2, CIC, U2AF2, ZC3H7B, NLGN2, EEF2, PLXNB2, AGRN, NUMA1, MEGF8,
BAG6, ATN1, NFE2L1, APC2, FASN, ANAPC2, LENG8, UBA1, SNRNP70, AP2B1, LLGL1, SGSM2, PLXNA1, NDST1, POLR2A, AKT1, RUSF1, CLIP2, PKD1P1, CNOT12, PODXL2, CELSR3, GNAS, TNRC18, PTPRS,
PITPNM1, LRP1, B4GALNT4, SYNGAP1, ATXN2L, PRRC2B, PLD3, PLEC, IGLON5, TRIM28, CAMSAP3, GANAB, FBXL19, RAPGEF1, ARFGAP1, ARHGAP33, SRRM2, TESK1, PACS1, FSCN1, GPSM1, ADAMTS10, FADS2, TNPO2, SIN3B,
CELF3, RP11-958N24.1, USP5, BCL9L, CAPN1, ARHGDIA, ADGRL1, EVI5L, FBRS, SLC9A3, NEURL4, GDI1, L1CAM, SDC3, ZMIZ2, ACAP3, SLC34A3, CADM4, ANKRD52, GPC1, GRIK5, ABCA3, DMPK, LDB1, CHD3,
NCOR2, MGRN1, EXOC7, BTBD2, ISY1-RAB43, CDC42BPB, NYAP1, LRRC4B, CEP170B, CACNG7, CTIF, SPEG, HDAC10, NISCH, PSAP, CELSR2, ZSWIM8, LASP1, ACADVL, WASH5P, ADD1, SYMPK, MIB2, DNAJC5, LMTK3,
PPAN-P2RY11, SF3A2, PPP6R1, TIMP2, CIZ1, PLCG1, GRK2, MTCL2, IDUA, SCRIB, CCAR2, APLP2, IRF2BP1, OBSL1, PLPPR2, RIMS4, PIP4K2B, MAST2, DCHS1, WDR6, TRIO, ADGRB2, ZNF865, PLXNB1, KIF1A,
RUSC2, ATXN7L3, NACC1, MAN1B1, HNRNPL, GPR45, ARHGAP35, ATP2A2, PACS2, KDM5C, AP2A1, DPYSL3, SEMA6C, SMG5, NDOR1, BLTP2, MAPK8IP3, KMT2D, FZR1, CDH24, SEPTIN3, OGFR, NRXN2, EIF4G1, DGCR2,
NUCB1, KIF21B, TMEM63B, PRR36, DBN1, SEPTIN9, MPRIP, PKN1, BRSK1, ARHGEF17, DAB2IP, GGT7, GSK3A, CLPTM1, ARHGEF2, GPRIN1, C15orf62, RP11-1212A22.1, FURIN, MATCAP1, PNPLA6, MINK1, ANXA6, RAB5C, RAVER1,
SEC61A1, PTPN23, MAPT, WNK2, CLSTN3, TMEM94, FKBP8, OBSCN, CARMIL3, DVL1, CCDC78, CACNA1H, CNTFR, TEKTIP1, LAMA5, PRKACA, SENP3, MTSS2, BSG, ATP13A2, HK1, DDX17, SHC2, SEC16A, CICP14,
USP20, ACTN4, TUBB2A, PDZD4, GBF1, MAST1, GALNT2, GRAMD1A, PLPPR3, PPFIA3, FAM168A, TBC1D9B, CHERP, USF2, KLC2, GRINA, SELENON, SAMD14, APP, WDR82, CLUH, SF1, PIP5K1C, KIF3C, GIT1,
CALR, NOMO1, GIGYF1, INPPL1, CARM1, CPSF1, RAC3, KHSRP, HDAC5, PALM, PHF1, RAB11FIP3, EFNA2, ZNF316, FAM219A, PBX2, FAM168B, SULF2, TUBGCP6, SLC7A5, UPF1, SPTAN1, EVL, ZNF853, SPTBN2,
MLLT6, LSM14B, PPP1R9B, GRIN2D, CIRBP, PTPRF, PPP1R12C, SCAP, TBKBP1, FAM131B, INA, LAMP1, PSMD3, MAPK8IP1, CLSTN1, TMEM240, DLG4, MAP4, GAK, CACNG4, DCTN1, LHFPL4, SRCAP, GNB2, RPS6KA4
